long-chain fatty acid catabolic process
Macaca mulatta, Gene Ontology annotations

The chemical reactions and pathways resulting in the breakdown of a long-chain fatty acid. A long-chain fatty acid has an aliphatic tail containing 13 to 22 carbons.

Identifier: GO:0042758
Synonyms: long-chain fatty acid breakdown; long-chain fatty acid catabolism; long-chain fatty acid degradation
Parent terms: is a long-chain fatty acid metabolic process; is a fatty acid catabolic process
Child terms with annotated genes: leukotriene B4 catabolic process (1)
Aspect: biological process
Evidence codes: IBA biological aspect of ancestor; IEA electronic annotation

Genes annotated directly (4):
- AIG1 (androgen induced 1): involved in, IBA; IEA
- ACADL (acyl-CoA dehydrogenase long chain): involved in, IEA
- ABCD1 (ATP binding cassette subfamily D member 1): involved in, IEA
- ADTRP (androgen dependent TFPI regulating protein): involved in, IBA; IEA

Further genes annotated to more specific terms (1):
CYP4F11
